Organism: Homo sapiens
Source: Probes & Drugs

Targets (7):
- BCHE (butyrylcholinesterase): biochemical pActivity 5.55
- DRD2 (dopamine receptor D2): biochemical pActivity 4.73
- ACHE (acetylcholinesterase (Yt blood group)): biochemical pActivity 5.08
- FBXO3 (F-box protein 3): biochemical pActivity 5.65
- ADRA1A (adrenoceptor alpha 1A): cellular pActivity 6.6
- ADRA1B (adrenoceptor alpha 1B): cellular pActivity 5.5
- ADRA1D (adrenoceptor alpha 1D): cellular pActivity 6.2

Compound: Remerin
